Cytosolic glycine transfer rnas (TRNA-C-GLY)
Drosophila melanogaster, FlyBase gene groups

Identifier: FBgg0000400
Parent terms: subgroup of Cytosolic transfer rnas (TRNA-C)
Child terms with annotated genes: Cytosolic glycine-gcc transfer rnas (TRNA-C-GLY-GCC) (14); Cytosolic glycine-tcc transfer rnas (TRNA-C-GLY-TCC) (6)

Cytosolic glycine-gcc transfer rnas (TRNA-C-GLY-GCC) (14):
- tRNA:Gly-GCC-2-1 (transfer RNA:Glycine-GCC 2-1)
- tRNA:Gly-GCC-1-9 (transfer RNA:Glycine-GCC 1-9)
- tRNA:Gly-GCC-1-10 (transfer RNA:Glycine-GCC 1-10)
- tRNA:Gly-GCC-1-8 (transfer RNA:Glycine-GCC 1-8)
- tRNA:Gly-GCC-1-5 (transfer RNA:Glycine-GCC 1-5)
- tRNA:Gly-GCC-1-7 (transfer RNA:Glycine-GCC 1-7)
- tRNA:Gly-GCC-1-13 (transfer RNA:Glycine-GCC 1-13)
- tRNA:Gly-GCC-1-3 (transfer RNA:Glycine-GCC 1-3)
- tRNA:Gly-GCC-1-2 (transfer RNA:Glycine-GCC 1-2)
- tRNA:Gly-GCC-1-6 (transfer RNA:Glycine-GCC 1-6)
- tRNA:Gly-GCC-1-1 (transfer RNA:Glycine-GCC 1-1)
- tRNA:Gly-GCC-1-12 (transfer RNA:Glycine-GCC 1-12)
- tRNA:Gly-GCC-1-11 (transfer RNA:Glycine-GCC 1-11)
- tRNA:Gly-GCC-1-4 (transfer RNA:Glycine-GCC 1-4)

Cytosolic glycine-tcc transfer rnas (TRNA-C-GLY-TCC) (6):
tRNA:Gly-TCC-1-1 tRNA:Gly-TCC-1-2 tRNA:Gly-TCC-1-3 tRNA:Gly-TCC-1-4 tRNA:Gly-TCC-2-1 tRNA:Gly-TCC-2-2
